muscle cell of ventral longitudinal muscle 4
Drosophila melanogaster, FlyBase phenotype annotations (phenotypic class, or the anatomical structure affected)

Any muscle cell (FBbt:00005074) that is part of some ventral longitudinal muscle 4 (FBbt:00059139).

Identifier: FBbt:00110247
Synonyms: VL4 muscle cell
Parent terms: is a ventral longitudinal muscle cell; part of ventral longitudinal muscle 4
Child terms with annotated genes: muscle cell of A1-7 ventral longitudinal muscle 4 (12)

Genes whose perturbation gives this phenotype (1):
- tn (thin): tn<ΔA> (third instar larval stage) PMID:32223900; tn<ΔA> (second instar larval stage) PMID:32223900

Further genes annotated to more specific terms (12):
Pen, Tig, vnd, sli, myo, Poxm, numb, rho, lola, beta4GalNAcTA, robo1, Fas3
